Phenotype: decreased histone H3-K9 dimethylation at heterochromatin island during vegetative growth
Species: Schizosaccharomyces pombe
Database: PomBase single-locus phenotype annotations
Description: A cellular process phenotype observed in the vegetative growth phase of the life cycle in which the dimethylation of lysine at position 9 of histone H3 in one or more heterochromatin islands occurs to a lower extent than normal.
Identifier: FYPO:0007213
Synonyms: decreased histone H3 K9 dimethylation at heterochromatin island during vegetative growth; decreased histone H3K9 dimethylation at heterochromatin island during vegetative growth; decreased histone H3K9me2 at heterochromatin island during vegetative growth; decreased histone lysine H3 K9 dimethylation at heterochromatin island during vegetative growth; reduced histone H3-K9 dimethylation at heterochromatin island during vegetative growth
Parent terms: is a decreased histone H3-K9 dimethylation during vegetative growth
Child terms with annotated genes: decreased histone H3-K9 dimethylation at heterochromatin island at meiotic gene during vegetative growth (4)

Genes whose perturbation gives this phenotype (8):
- ago1 (argonaute): ago1delta (deletion, Chromatin immunoprecipitation experiment) PMID:22144463
- clr4 (histone lysine H3-K9 methyltransferase (Suv39) Clr4): clr4delta (deletion, Chromatin immunoprecipitation experiment) PMID:31269446
- dcr1 (dicer): dcr1delta (deletion, Chromatin immunoprecipitation experiment) PMID:22144463
- iss1 (fip1-like pre-mRNA polyadenylation factor): iss1-deltaC38 (partial_amino_acid_deletion, Not assayed or wild type, Co-immunoprecipitation experiment) PMID:32101745
- sir2 (histone deacetylase, Sirtuin family, NAD-dependent Sir2): sir2delta (deletion, Chromatin immunoprecipitation experiment) PMID:22144463
- ssu72 (RNA polymerase II CTD phosphatase Ssu72): ssu72delta (deletion, Chromatin immunoprecipitation experiment) PMID:31269446; ssu72-1-86 (partial_amino_acid_deletion, Not assayed or wild type, Chromatin immunoprecipitation experiment) PMID:31269446
- swd22 (Set1C-histone-H3K4 methyltransferase complex subunit Swd2): swd22delta (deletion, Chromatin immunoprecipitation experiment) PMID:31269446; swd22-1-209 (partial_amino_acid_deletion, Not assayed or wild type, Chromatin immunoprecipitation experiment) PMID:31269446
- tor2 (TORC1 serine/threonine protein kinase Tor2): tor2-ts6 (amino_acid_mutation, Not assayed or wild type, Chromatin immunoprecipitation experiment) PMID:33574613

Further genes annotated to more specific terms (3):
- abo1 (ATPase histone chaperone Abo1)
- pab2 (poly(A)-binding protein Pab2)
- ssm4 (dynactin microtubule-binding subunit, p150-Glued Ssm4)
